Compound: ALUMINUM ION
Species: Homo sapiens
Database: DSigDB
Evidence: text mining of abstracts

Genes named with it (15):
- ALB (albumin): PMID 21221728, 23486380, 20166223, 22331609, 22198552, 22732165
- CAD (carbamoyl-phosphate synthetase 2, aspartate transcarbamylase, and dihydroorotase): PMID 20466376, 24967976, 24881256, 21564120, 23755349, 24984663
- CASP3 (caspase 3): PMID 20668317, 22766714, 20668318, 23552778, 23841293, 20934443
- CEACAM1 (CEA cell adhesion molecule 1): PMID 23559548, 23338484, 23765602, 20725968, 20648426, 23088753
- CFB (complement factor B): PMID 23973592, 23754412, 24988917, 21121335, 23910361, 24265209
- CXXC1 (CXXC finger protein 1): PMID 23765602, 20648426, 24627169, 24627169, 23088753, 23088753
- CYLD (CYLD lysine 63 deubiquitinase): PMID 22499135, 23919662, 23421247, 22214553, 22491521, 21386557
- FN1 (fibronectin 1): PMID 24364960, 21888364, 22767519, 20725968, 23349101, 19642216
- GTF2A1L (general transcription factor IIA subunit 1 like): PMID 21711709, 20163093, 23368481, 20503990, 21504153, 21909642
- IL6 (interleukin 6): PMID 22931576, 20008088, 24260188, 24260188, 22287454, 21345390
- ISYNA1 (inositol-3-phosphate synthase 1): PMID 22673457, 24158142, 21723991, 20813230, 23306223, 20623178
- KRIT1 (KRIT1 ankyrin repeat containing): PMID 24967976, 24881256, 21564120, 23755349, 24984663
- OPTN (optineurin): PMID 22768761, 22768761, 23090859, 23629852, 21190797, 20008086
- SNRPN (small nuclear ribonucleoprotein polypeptide N): PMID 22315530, 22535882, 22326786, 22100075, 22848336, 23401387
- TNF (tumor necrosis factor): PMID 20207778, 19437430, 24518303, 22287454, 24364945, 20178456
